Organism: Homo sapiens
Source: Harmonizome dataset GO Molecular Function Annotations
Set type: molecular function
Association: gene-molecular function associations from curated gene annotations
Measurement: association by literature curation

Genes (14):
- ACSM4 (acyl-CoA synthetase medium chain family member 4)
- HADHB (hydroxyacyl-CoA dehydrogenase trifunctional multienzyme complex subunit beta)
- SPTLC1 (serine palmitoyltransferase long chain base subunit 1)
- ACAA1 (acetyl-CoA acyltransferase 1)
- SPTSSB (serine palmitoyltransferase small subunit B)
- HADHA (hydroxyacyl-CoA dehydrogenase trifunctional multienzyme complex subunit alpha)
- ACAT2 (acetyl-CoA acetyltransferase 2)
- SPTSSA (serine palmitoyltransferase small subunit A)
- SPTLC3 (serine palmitoyltransferase long chain base subunit 3)
- ACAA2 (acetyl-CoA acyltransferase 2)
- SCP2 (sterol carrier protein 2)
- ACAT1 (acetyl-CoA acetyltransferase 1)
- SPTLC2 (serine palmitoyltransferase long chain base subunit 2)
- GCAT (glycine C-acetyltransferase)

Gene set: c-acyltransferase activity
Catalysis of the transfer of an acyl group to a carbon atom on the acceptor molecule. (Gene Ontology, GO_0016408)
Link: http://amigo.geneontology.org/amigo/term/GO:0016408
